Pericytes
Homo sapiens, Enrichr library PanglaoDB Augmented 2021

Set type: marker genes of a cell type
Resource: https://panglaodb.se/

Genes (155):
ABCA8, ABCC9, ACTA2, ACVRL1, ADAM33, ADAMTS2, ADAMTS5, ADGRA2, ADGRF5, ADGRL4, ADM, ALPL, ANGPT1, ANGPT2, ANGPTL2, ANPEP, AOC3, APLNR, AQP1, ASPN, ATP13A5, BGN, C1QTNF1, C1QTNF5, C1R,
C1S, CCN2, CD248, CDH11, CDH5, CLEC14A, COG7, COL14A1, COL15A1, COL16A1, COL1A1, COL1A2, COL3A1, COL4A1, COL4A2, COL5A2, COL6A1, COL6A2, COL6A3, COLEC11, COX4I2, COX7A1, COXFA4L2, CRYAB, CSPG4,
CXCL12, CYGB, DAAM2, DCN, DDR2, DES, DLK1, DPT, ECM1, ECM2, EDNRA, EFEMP2, ELN, EMID1, FABP4, FAP, FBLN2, FBN1, FIBIN, FMOD, FNDC1, FOXC1, FRZB, FSTL1, GLI1,
GNB4, GPIHBP1, HEYL, HIGD1B, HSD11B1, HSPB2, HSPB2-C11orf52, HSPB6, HSPB7, HTRA1, HTRA3, ICAM1, IFITM1, IGFBP5, INPP4B, ISLR, KCNJ8, KDR, LAMA2, LAMA4, LDB2, LHFPL6, LMOD1, LUM, MCAM,
MEDAG, MFAP4, MFGE8, MMP2, MRGPRF, MSX1, MXRA5, MXRA8, MYO1B, NOTCH3, NR1H3, NT5E, OLFML3, P2RY14, PAMR1, PCDH18, PDE5A, PDGFRA, PDGFRB, PDZD2, PECAM1, PLPP3, PLSCR4, PODN, POSTN,
PRRX1, PTH1R, RAMP2, RARRES2, RASL12, REM1, RGS5, ROBO4, SERPING1, SGCD, SLC38A11, SLIT3, SOD3, SPARC, SPARCL1, STEAP4, SVEP1, SYNPO2, TAGLN, TBX18, TEK, THBS2, THY1, TIMP3, TNS1,
TNS2, VEGFA, VIM, VTN, ZIC1
